# NONHSAG048826

Organism: Homo sapiens
Source: miEAA, NPInter mature

microRNAs (31):
hsa-miR-136-3p, hsa-miR-190a-5p, hsa-miR-190b-5p, hsa-miR-217-5p, hsa-miR-223-3p, hsa-miR-28-3p, hsa-miR-302a-3p, hsa-miR-302b-3p, hsa-miR-302d-3p, hsa-miR-342-3p, hsa-miR-361-3p, hsa-miR-371a-3p, hsa-miR-372-3p, hsa-miR-373-3p, hsa-miR-378a-5p, hsa-miR-378c, hsa-miR-378d, hsa-miR-378i, hsa-miR-422a, hsa-miR-433-3p, hsa-miR-4644, hsa-miR-489-3p, hsa-miR-520a-5p, hsa-miR-520b-3p, hsa-miR-520c-3p,
hsa-miR-520d-5p, hsa-miR-520e-3p, hsa-miR-520f-3p, hsa-miR-670-5p, hsa-miR-760, hsa-miR-9-5p
